Set: regulation of olfactory learning (GO:0090328)
Species: Drosophila melanogaster
Database: FlyEnrichr library GO Biological Process 2018
Set type: genes annotated to a Gene Ontology biological process

Genes (10):
Fmr1, Atx2, Rdl, rut, Dop1R1, Oamb, me31B, SLC22A, AGO1, Alk
